# heterochromatin maintenance (GO:0070829)

Organism: Drosophila melanogaster
Source: FlyEnrichr library GO Biological Process GeneRIF
Set type: genes linked to the term through PubMed papers that mention both

Genes (16):
ADD1 asf1 Chd1 dlp egg His1:CG31617 His3.3A JIL-1 Mcm10 piwi pzg Rrp6 Su(var)205 Su(var)3-9 Top2 Trl
